DisGeNET Gene-Disease Associations
Organism: Homo sapiens
Source: Harmonizome
Gene-disease associations sourced from curated repositories, GWAS catalogues, animal models and the scientific literature

IL13 (Specific Allergy (Drug))
MERTK, RBP4 (Peripheral Retinal Atrophy)
IFNG (Chronic Pulmonary Aspergillosis)
IL1B, TNF (Root Canal Infection)
MECP2 (Gait Apraxia)
MTDH, PPP1R2C, PTP4A3 (Nephroblastoma, Favorable Histology)
ELP4, PAX6, SLC38A8 (Foveal Hypoplasia)
ADGRG1 (Cobblestone Complex)
EGFR (Ankyloblepharon Filiforme Adnatum And Cleft Palate)
ACACA, BMS1, SLC12A6 (Corpus Callosum Agenesis Neuronopathy)
MMP7, PTGS2, TP53 (Germinal Inclusion Cyst Of Ovary)
CRYBB2, CRYGD (Coronary Cataract)
GCDH (Symmetrical Progressive Peripheral Demyelination; A symmetric and progressive loss of myelin from the internode regions along myelinated nerve fibers of the peripheral nervous system. (Human Phenotype Ontology, HP_0006873))
ERF, UNC80 (Posterior Plagiocephaly; Asymmetry of the posterior part of the skull. (Human Phenotype Ontology, HP_0011327))
CPAP, PDSS2, PER1, PVR, RYR1, TPH1 (Middle Insomnia)
BRAF (Nephrogenic Adenofibroma)
FOLH1 (Numb Chin Syndrome)
CDK8, PCNA, RACK1 (Walleye Dermal Sarcoma)
MYCN, PHOX2B (Ganglioneuroblastoma, Intermixed)
CHD2, GABRG2, SCN1A, SLC2A1, SLC6A1, STX1B (Myoclonic-Atonic Epilepsy)
MTHFR (Fetus Affected By Placental Transfer Of Anticonvulsant)
HLA-B, HLA-C, HLA-DQB1, IL22, VIP (Pityriasis Rosea)
TFE3 (Perivascular Epithelioid Tumor, Malignant)
AVP (Familial Central Diabetes Insipidus)
ACADM, ALB, TXNIP (Reye Syndrome)
PRNP (Atypical Scrapie)
SOCS3 (Pneumonia Childhood)
ANO1 (Embryonic Cyst)
AKAP19, MSTN (Myostatin-Related Muscle Hypertrophy)
CXCL10, MEN1, PTEN (Familial Multiple Lipomatosis)
